Organism: Homo sapiens
Source: miEAA, miRTarBase mature

microRNAs (3):
hsa-miR-1225-5p, hsa-miR-26b-5p, hsa-miR-615-3p

microRNA set: GALK1
